ZBTB46 (zinc finger and BTB domain containing 46)
Homo sapiens, ChEA3 tissue library, lymphatic

Content: genes co-expressed with the factor in samples of this tissue

Co-expressed genes (299):
AC093724.2, ARRB1, HEATR5A, TRIL, ITGA9, PLA2R1, KALRN, LRCOL1, PAPLN, HSD3BP5, TENM3, ABCG1, H3-7, RNF217, PDE2A, SMIM10L2A, TBC1D8, DPY19L4, PTPRB, VSIG10, FAM106DP, CDYL2, IL6ST, UNGP3, FGD5,
RP11-162P23.2, STARD13, ALG10, CTC-479C5.6, VWF, SCARF1, STON2, DCHS1, KBTBD11, TBC1D16, HMBOX1, CPSF1P1, RP11-146D12.6, RP11-327I22.3, TPTE2P5, AC013286.1, FEZF2, EPHB4, FZD4, ANKRD20A3P, CTD-2183H9.7, RP11-592H6.3, PTEN, GNB4, SLC22A4,
MRC1, BTBD3, RPL23AP32, ZNF792, DUXAP9, GSTM3P2, DIPK1B, TIE1, AC108938.5, RP1-85D24.1, TSPAN12, KRT18P12, LDB2, SLC25A51, BCR, DUXAP8, DLL4, SLC45A4, RAB11FIP5, RAB43, RP11-731D1.3, ATP5PDP3, CRISP2, AC002429.4, TAL1,
THSD1, SNX18P4, GCOM1, ANKRD30BL, GXYLT1P3, ANKRD20A19P, RELL1, REP15, ABC14-864958H18.2, RP11-381O7.3, LINC03124, RPS6KA2, ITGB3, RPL12P24, RPL17P17, GNAT3, SHE, HCAR3, RP11-861L17.2, RP11-43P8.2, VPS51, NUDT3, TIRAP, RP11-179D22.1, SHF,
CTC-250P20.2, ZNF57, CTC-470E21.1, MAGI1, PELO, TCAF1P1, CSNK2A3, GNS, STXBP5, SNRPBP1, RP11-34H11.3, RP11-21M7.2, PTPRK, PRICKLE1, OR9H1, FLT4, ATP10D, TBC1D12, BX842568.4, SH3BGRL2, RP11-17M15.2, OR5BA1P, RP11-548K12.8, RP11-321E8.8, PCSK6,
SBF2, RP11-218C23.1, MMRN1, NOL10, STOX2, GXYLT1P4, ZNF442, RP3-525L6.2, TNFAIP1, RELN, ITPRIPL2, KLHL5, AC093616.4, SPTBN1, WRN, ZNF697, TK2, PIEZO2, RP11-299L17.1, RP11-307F22.2, RP4-630J13.1, OAZ3, HAPSTR1, LILRA5, PINK1,
OR2C3, FABP5P4, THSD7A, SRGAP2C, RNF14, OR7E13P, LRP4, ATL3, ZNF710, AMOTL1, RP11-64K10.1, NUTF2P3, AL137164.1, RP11-731D1.1, VASH1, HIP1, FAM184B, LGALS8, ADGRE1, ANKRD6, NUDT7, SNRK, TMEM26, HEY1, RP11-12A20.13,
RP11-428O23.1, RP11-274E6.1, BP-2171C21.2, CUL5, UNC119B, THBS1, RP11-236F9.2, RP11-113D6.10, H3P4, NTN4, PALD1, CIMIP6, CR769776.3, SCAMP1, TAOK1, RBM17P2, CSNK1A1, IFT38, DCTN5, EPB41L4A, AC018735.1, GIPC2, AC011043.1, CTNNBIP1, RAPGEF2,
ARMC5, HERC1, TRIOBP, PPFIBP1, SLC35G2, HMGN2P27, AC074338.5, TEK, CYP2AC1P, EPB41L5, COL4A2, ZNF322, SLURP1, RPL35AP22, RP13-228J13.10, KCNIP1, ZBED1, SH3TC2, METTL15, PHACTR2, MGAM2, DENND11, P2RY1, ABL2, RBMS3,
ATP6V1C1, SRGAP2, GALNT18, LYVE1, BCL7C, FAM86EP, RP11-293K19.1, RP5-1166A24.1, ZBTB45P2, CHST15, VENTXP7, RP11-1029M24.4, FAM174B, WASF3, TBC1D14, TNFRSF10C, RTL1, RP11-250H24.2, ACVRL1, FGF7P2, SEMA6A, RP11-1223D19.1, MGAT2, HSPA12A, FCGR1A,
PDPR, SYNJ2BP, KDM4A, ERVMER34-1, RP1-66H9.1, ENTPD7, RP11-407P15.1, PDXDC1, ARMCX4, ARHGAP29, CTNNB1, SRGAP2B, IRAK3, FLVCR2, DUXAP4, PPP1R2, COG8, SLC30A5, IFT70A, RP4-758J24.4, EFR3B, MFAP3L, RP11-45H22.2, RP11-342A23.1, ZKSCAN2,
PTCHD3P1, TTBK2, SLC27A1, NOS3, ADAP2, AC104650.1, NUTF2P5, SNRPGP12, ZRANB1, EXOC3L2, RP11-481L19.3, RP11-125F14.2, RP11-574E24.3, ANO2, ANKRD20A2P, TXNDC5, KRT18P60, ACSM4, RP13-210D15.9, PPEF2, AC110602.1, RP1-106C24.1, RHOBTB1, SEPTIN2
